Organism: Homo sapiens
Source: miEAA, miRPathDB GO Biological process mature

microRNAs (1):
hsa-miR-543

microRNA set: barbed-end actin filament capping
